autosomal recessive limb-girdle muscular dystrophy type 2X
Homo sapiens, GenCC gene-disease validity submissions

Identifier: MONDO:0014782

Genes (1):
- POPDC1 (popeye domain cAMP effector 1): moderate (autosomal recessive, Ambry Genetics); strong (autosomal recessive, Labcorp Genetics (formerly Invitae)) PMID:26642364 PMID:31119192; supportive (autosomal recessive, Orphanet) PMID:26642364; strong (autosomal recessive, PanelApp Australia) PMID:26642364 PMID:31119192
